# gingival fibromatosis 6

Organism: Homo sapiens
Source: Alliance of Genome Resources disease annotations
Evidence codes: IAGP association of genotype and phenotype

A gingival fibromatosis that has material basis in heterozygous mutation in the ZNF862 gene on chromosome 7q36.

Associated genes (1):
- ZNF862 (zinc finger protein 862): implicated, IAGP

Identifier: DOID:0070775
Synonyms: GINGF6
Parent terms: is a autosomal dominant disease; is a gingival fibromatosis
